Organism: Homo sapiens
Source: DGIdb

Targets (12):
- CA1 (carbonic anhydrase 1): inhibitor; ChEMBL
- CA12 (carbonic anhydrase 12): inhibitor; ChEMBL
- CA13 (carbonic anhydrase 13): inhibitor; ChEMBL
- CA14 (carbonic anhydrase 14): inhibitor; ChEMBL
- CA2 (carbonic anhydrase 2): inhibitor; ChEMBL, TTD
- CA3 (carbonic anhydrase 3): inhibitor; ChEMBL
- CA4 (carbonic anhydrase 4): inhibitor; ChEMBL
- CA5A (carbonic anhydrase 5A): inhibitor; ChEMBL
- CA5B (carbonic anhydrase 5B): inhibitor; ChEMBL
- CA6 (carbonic anhydrase 6): inhibitor; ChEMBL
- CA7 (carbonic anhydrase 7): inhibitor; ChEMBL
- CA9 (carbonic anhydrase 9): inhibitor; ChEMBL

Compound: SULTHIAME
